clathrin coat disassembly
Mus musculus, Gene Ontology annotations

The disaggregation of a clathrin coat into its constituent components; results in stripping or removing the clathrin coat from clathrin-coated vesicles (CCV) before fusing with their targets. CVVs transport cargo from plasma membrane and trans-Golgi to the endosomal system.

Identifier: GO:0072318
Synonyms: clathrin-coat disassembly; clathrin-coat uncoating; clathrin-coated vesicle uncoating
Parent terms: is a vesicle uncoating; part of clathrin-dependent endocytosis
Child terms with annotated genes: synaptic vesicle uncoating (2)
Aspect: biological process
Evidence codes: IBA biological aspect of ancestor; IDA direct assay; IEA electronic annotation; IGI genetic interaction; IMP mutant phenotype; ISO sequence orthology; ISS sequence or structural similarity

Genes annotated directly (4):
- Dnajc6 (DnaJ heat shock protein family (Hsp40) member C6): acts upstream of or within, IGI with Hspa8 PMID:20160091; IMP PMID:20160091 | involved in, ISS; IEA
- Cltc (clathrin heavy chain): involved in, ISS
- Gak (cyclin G associated kinase): acts upstream of or within, IGI with Hspa8 PMID:20160091 | involved in, IBA; IEA; ISO
- Hspa8 (heat shock protein family A (Hsp70) member 8): acts upstream of or within, IGI with Dnajc6 PMID:20160091; IGI with Gak PMID:20160091 | involved in, IDA PMID:8524399; IBA; ISO; IEA

Further genes annotated to more specific terms (1):
Synj1
